microRNA set: Arp2/3 complex-mediated actin nucleation (GO:0034314)
Species: Homo sapiens
Database: miEAA, GO Annotations indirect mature

microRNAs (372):
hsa-miR-6878-3p hsa-miR-548ah-5p hsa-miR-125a-5p hsa-miR-487a-3p hsa-miR-615-3p hsa-miR-3160-3p hsa-miR-142-3p hsa-miR-6834-5p hsa-miR-1252-3p hsa-miR-155-5p hsa-miR-5007-3p hsa-miR-26b-5p hsa-miR-6751-5p hsa-miR-744-5p hsa-miR-640 hsa-miR-4757-5p hsa-miR-6749-3p hsa-miR-514b-5p hsa-miR-6133 hsa-miR-6832-5p hsa-miR-4254 hsa-miR-7109-5p hsa-miR-6736-3p hsa-miR-216a-3p hsa-miR-421
hsa-miR-6792-3p hsa-miR-4452 hsa-miR-216b-5p hsa-miR-3126-5p hsa-miR-7106-5p hsa-miR-6875-5p hsa-miR-519d-3p hsa-miR-107 hsa-miR-6772-5p hsa-miR-6768-5p hsa-miR-3612 hsa-miR-4649-3p hsa-miR-4295 hsa-miR-628-3p hsa-miR-383-3p hsa-miR-6787-3p hsa-miR-6797-5p hsa-miR-3689b-3p hsa-miR-6127 hsa-miR-371b-5p hsa-miR-3675-3p hsa-miR-18b-5p hsa-miR-516b-3p hsa-miR-1827 hsa-miR-208a-3p
hsa-miR-6838-5p hsa-miR-183-3p hsa-miR-372-5p hsa-miR-4524a-5p hsa-miR-374c-5p hsa-miR-424-5p hsa-miR-6500-3p hsa-miR-616-5p hsa-miR-641 hsa-miR-31-5p hsa-miR-16-5p hsa-miR-1233-5p hsa-miR-6511a-3p hsa-miR-132-3p hsa-let-7i-5p hsa-miR-597-5p hsa-miR-4436b-5p hsa-miR-940 hsa-miR-301a-3p hsa-miR-4324 hsa-miR-548t-5p hsa-miR-218-5p hsa-miR-5006-5p hsa-miR-6821-3p hsa-miR-6883-5p
hsa-miR-103a-3p hsa-miR-545-5p hsa-miR-6756-5p hsa-miR-1260b hsa-miR-93-3p hsa-miR-4760-3p hsa-miR-2115-5p hsa-miR-4755-3p hsa-miR-579-3p hsa-miR-4697-5p hsa-miR-20a-5p hsa-miR-548az-5p hsa-miR-4260 hsa-miR-4672 hsa-miR-6766-5p hsa-miR-759 hsa-miR-4796-3p hsa-miR-371a-5p hsa-miR-1304-3p hsa-miR-301b-3p hsa-miR-4252 hsa-miR-455-3p hsa-miR-4728-5p hsa-miR-3690 hsa-miR-4510
hsa-miR-4473 hsa-miR-664a-3p hsa-miR-373-5p hsa-miR-27a-3p hsa-miR-93-5p hsa-miR-1914-3p hsa-miR-3194-5p hsa-miR-7152-5p hsa-miR-4673 hsa-miR-548e-3p hsa-miR-671-5p hsa-miR-215-5p hsa-miR-6799-5p hsa-miR-6788-5p hsa-miR-130a-3p hsa-miR-6784-3p hsa-miR-513c-5p hsa-miR-513b-5p hsa-miR-128-3p hsa-miR-548n hsa-miR-7162-5p hsa-miR-3074-5p hsa-miR-6760-5p hsa-miR-6782-5p hsa-miR-34b-3p
hsa-miR-30a-5p hsa-miR-4422 hsa-miR-6801-5p hsa-miR-4766-5p hsa-miR-4487 hsa-miR-4294 hsa-miR-6780a-5p hsa-miR-516a-3p hsa-miR-335-5p hsa-miR-208b-3p hsa-miR-5188 hsa-miR-6843-3p hsa-miR-6129 hsa-miR-195-5p hsa-miR-4691-5p hsa-miR-6837-5p hsa-miR-6876-5p hsa-miR-6856-3p hsa-miR-5696 hsa-miR-200b-3p hsa-miR-6808-5p hsa-miR-6848-5p hsa-miR-5582-3p hsa-miR-590-3p hsa-miR-149-5p
hsa-miR-6802-3p hsa-miR-6803-5p hsa-miR-411-5p hsa-miR-1227-3p hsa-miR-450a-2-3p hsa-miR-3124-3p hsa-miR-129-2-3p hsa-miR-1273h-5p hsa-miR-4685-5p hsa-miR-3913-5p hsa-miR-33a-5p hsa-miR-6750-5p hsa-miR-1229-3p hsa-miR-7977 hsa-miR-6744-3p hsa-miR-18a-5p hsa-miR-3934-5p hsa-miR-1277-5p hsa-miR-4712-3p hsa-miR-4764-3p hsa-miR-7852-3p hsa-miR-4799-5p hsa-miR-6828-5p hsa-miR-522-3p hsa-miR-99a-5p
hsa-miR-6509-5p hsa-miR-192-5p hsa-miR-765 hsa-miR-556-3p hsa-miR-423-5p hsa-miR-183-5p hsa-miR-429 hsa-miR-3666 hsa-miR-3617-5p hsa-miR-378a-5p hsa-miR-4715-3p hsa-miR-106a-5p hsa-miR-891a-3p hsa-miR-3668 hsa-miR-1-3p hsa-miR-154-3p hsa-miR-6511b-3p hsa-miR-6873-3p hsa-miR-6893-5p hsa-miR-466 hsa-miR-92a-1-5p hsa-miR-6890-3p hsa-miR-655-3p hsa-miR-125a-3p hsa-miR-129-1-3p
hsa-miR-4651 hsa-miR-3140-3p hsa-miR-4735-5p hsa-miR-548m hsa-miR-4775 hsa-miR-3681-3p hsa-miR-548ar-3p hsa-miR-3941 hsa-miR-6858-3p hsa-miR-106a-3p hsa-miR-548az-3p hsa-miR-4446-5p hsa-miR-130b-3p hsa-miR-587 hsa-miR-20b-5p hsa-miR-4719 hsa-miR-25-3p hsa-miR-4755-5p hsa-miR-3688-3p hsa-miR-4666a-5p hsa-miR-6779-5p hsa-miR-887-5p hsa-miR-1249-5p hsa-miR-1200 hsa-miR-377-3p
hsa-miR-608 hsa-miR-497-5p hsa-miR-4524b-5p hsa-miR-1257 hsa-miR-17-5p hsa-miR-122b-5p hsa-miR-7113-5p hsa-miR-3646 hsa-miR-3658 hsa-miR-1237-5p hsa-miR-4257 hsa-miR-6846-5p hsa-miR-8084 hsa-miR-4645-5p hsa-miR-4455 hsa-miR-203a-3p hsa-miR-4330 hsa-miR-650 hsa-miR-4476 hsa-miR-6504-3p hsa-miR-549a-3p hsa-miR-4261 hsa-miR-106b-5p hsa-miR-6790-3p hsa-miR-3689c
hsa-miR-586 hsa-miR-2467-3p hsa-miR-563 hsa-miR-331-3p hsa-miR-1275 hsa-miR-6516-5p hsa-miR-3122 hsa-miR-200c-3p hsa-miR-4768-5p hsa-miR-380-5p hsa-miR-4756-5p hsa-miR-544b hsa-miR-450a-1-3p hsa-miR-664b-3p hsa-miR-764 hsa-miR-1321 hsa-miR-6823-5p hsa-miR-8076 hsa-miR-1202 hsa-miR-3162-5p hsa-miR-133a-3p hsa-miR-224-3p hsa-miR-548f-3p hsa-miR-6131 hsa-miR-885-5p
hsa-miR-16-1-3p hsa-miR-3614-5p hsa-miR-6822-5p hsa-miR-7162-3p hsa-miR-548e-5p hsa-miR-609 hsa-miR-5006-3p hsa-miR-6785-5p hsa-miR-30c-1-3p hsa-miR-6832-3p hsa-miR-124-3p hsa-miR-558 hsa-miR-4739 hsa-miR-6883-3p hsa-miR-1910-3p hsa-miR-499a-5p hsa-miR-495-5p hsa-miR-20b-3p hsa-miR-6778-5p hsa-miR-6083 hsa-miR-5584-5p hsa-miR-6513-5p hsa-miR-942-5p hsa-miR-6130 hsa-miR-22-3p
hsa-miR-6870-3p hsa-miR-454-3p hsa-miR-2278 hsa-miR-92a-3p hsa-miR-6848-3p hsa-miR-144-3p hsa-miR-4704-5p hsa-miR-27b-3p hsa-miR-33b-5p hsa-miR-2114-5p hsa-miR-6833-3p hsa-miR-548a-3p hsa-miR-889-3p hsa-miR-3192-5p hsa-miR-4310 hsa-miR-3609 hsa-miR-4786-5p hsa-miR-219a-1-3p hsa-miR-3924 hsa-miR-10a-5p hsa-miR-3074-3p hsa-miR-1306-5p hsa-miR-4735-3p hsa-miR-5572 hsa-miR-758-5p
hsa-miR-503-5p hsa-miR-153-5p hsa-miR-3689a-3p hsa-miR-6511a-5p hsa-miR-21-5p hsa-miR-4534 hsa-miR-30b-3p hsa-miR-320e hsa-miR-6509-3p hsa-miR-6862-3p hsa-miR-5003-3p hsa-miR-3684 hsa-miR-4653-3p hsa-miR-3663-5p hsa-miR-5194 hsa-miR-4772-3p hsa-miR-6502-3p hsa-miR-4488 hsa-miR-6716-5p hsa-miR-4671-3p hsa-miR-6759-3p hsa-miR-526b-3p hsa-miR-6776-5p hsa-miR-335-3p hsa-miR-8485
hsa-miR-15b-5p hsa-miR-4665-5p hsa-miR-6738-5p hsa-miR-130b-5p hsa-miR-9500 hsa-miR-493-3p hsa-miR-646 hsa-miR-30c-2-3p hsa-miR-6872-3p hsa-miR-6735-3p hsa-miR-331-5p hsa-miR-15a-5p hsa-miR-95-5p hsa-miR-149-3p hsa-miR-135b-3p hsa-miR-4694-3p hsa-miR-5588-3p hsa-miR-2681-5p hsa-miR-7157-5p hsa-miR-4779 hsa-miR-3972 hsa-miR-1305
